Suv420h2
Mus musculus, miEAA, miRTarBase mature

microRNAs (2):
mmu-miR-136-5p mmu-miR-541-5p
